Organism: Homo sapiens
Source: Human Phenotype Ontology gene annotations

Genes with this phenotype in their diseases (10):
- SOST (sclerostin): SOST-related sclerosing bone dysplasia (OMIM:239100)
- NF1 (neurofibromin 1): 17q11 microdeletion syndrome (ORPHA:97685, occasional)
- LIFR (LIF receptor subunit alpha): Stüve-Wiedemann syndrome 1 (OMIM:601559); Stüve-Wiedemann syndrome (ORPHA:3206, very frequent)
- ANO5 (anoctamin 5): Gnathodiaphyseal dysplasia (ORPHA:53697, very frequent)
- FAM111A (FAM111 trypsin like peptidase A): autosomal dominant Kenny-Caffey syndrome (OMIM:127000)
- TBXAS1 (thromboxane A synthase 1): ghosal hematodiaphyseal dysplasia (OMIM:231095, 10/10)
- SETBP1 (SET binding protein 1): Schinzel-Giedion midface retraction syndrome (OMIM:269150)
- LRP5 (LDL receptor related protein 5): autosomal dominant osteopetrosis 1 (OMIM:607634, 4/10); autosomal dominant osteosclerosis, Worth type (OMIM:144750)
- AXIN1 (axin 1): craniometadiaphyseal osteosclerosis with hip dysplasia (OMIM:620558, 5/5)
- TRIM37 (tripartite motif containing 37): mulibrey nanism (OMIM:253250, 8/42)

Further genes annotated to more specific terms (5):
- COL1A1 (collagen type I alpha 1 chain)
- MAN2B1 (mannosidase alpha class 2B member 1)
- PTBP1 (polypyrimidine tract binding protein 1)
- TBCE (tubulin folding cofactor E)
- TGFB1 (transforming growth factor beta 1)

Phenotype: Thickened cortex of long bones
Abnormal thickening of the cortex of long bones.
Identifier: HP:0000935
Synonyms: Broad cortex of long bones; Cortical thickening of the long bones; Thickened cortices of long bones
Parent terms: is a Abnormal long bone morphology; is a Thickened cortex of bones
Child terms with annotated genes: Cortical thickening of long bone diaphyses (7); Cortically dense long tubular bones (1); Thickened tibial cortex (1); Thickened cortex of the radius (1); Thickened cortex of the ulna (1)
